Gene list: PMC7570055 F2
Species: Homo sapiens
Database: Enrichr library PFOCR Pathways 2023
Study: PMC7570055
Set type: genes read from a pathway figure of a published paper
Resource: https://pfocr.wikipathways.org/

Genes (12):
CCL5, CCL2, CCR2, TGFA, LTB, CXCL9, CXCL2, CXCL10, CXCR3, HDAC2, CXCL1, CCL12
